Organism: Homo sapiens
Source: Harmonizome dataset Reactome Pathways 2024
Set type: pathway
Association: protein-pathway associations from curated pathways
Measurement: association by literature curation

Genes (531):
BAIAP2, CREB1, FURIN, PRDM1, COL6A2, SPINT1, MAPK12, JAK2, MUC20, PSEN1, CRK, MXD4, TNS4, MAPK1, WWP1, GABRG2, WASF2, MAPK7, COL11A1, NOS3, FGF8, FGFBP3, TIAL1, SPARC, HDAC3,
AP2S1, EGR3, ATP6V1E2, STAT5A, WWOX, MDK, RANBP9, NTRK1, EPS15, PTN, COL1A1, AAMP, NCBP1, CTNNB1, GABRB2, ALKAL1, LAMA5, COL27A1, ERBB3, COL3A1, GTF2F1, AKT1, ERBIN, NCK2, CYFIP2,
LAMB1, COL6A3, PTPN12, TEC, ELMO1, VEGFA, ATP6V1D, SRF, LAMA4, PAK3, THEM4, COL2A1, APOE, GABRB1, FRS3, RASA1, LYL1, FGF18, SPRED1, DNM1, GAB2, ARHGEF7, VEGFC, UBB, PTPRU,
POLR2K, NCF1, HPN, PTPRJ, SPRY1, TGFA, PLCG1, PAK1, BDNF, EREG, FLRT2, FGFR3, VAV1, PTK2, PCSK6, GRAP2, ABI2, AKT3, HGF, IGF1R, CTSD, SPRED2, SACK1B, ATP6V1C2, CDK5,
BAX, NCSTN, NTF4, ADAM10, TIAM1, GGA3, ATP6V0E2, ADAM17, PSEN2, SH2D2A, SRC, DLG4, THBS2, RANBP10, MATK, PIK3CA, KRAS, CXCL12, PPP2CA, HGFAC, STAT3, GABRA1, CDK5R1, UBC, MEF2A,
POLR2I, PTK6, PRKCA, PTPRS, AP2A1, CHEK1, VEGFB, FGFR2, PRR5, TNK2, NRG1, RPS6KA5, NRAS, STAT1, JAK3, AP2B1, KITLG, NCK1, ATF1, ATP6V0A2, EGF, AREG, ITPR3, ATP6AP1, DNM3,
ITGA2, POLR2L, ATP6V0A1, COL4A5, FLT3LG, ATP6V0C, NCKAP1L, SH3KBP1, FOSB, RIT2, SPHK1, BRAF, SHC3, NCOR1, RICTOR, UBA52, SH2B2, PTBP1, APH1B, POLR2G, CILP, COL9A3, ATP6V1B2, PCSK5, EGR2,
HIF1A, FGF17, ADCYAP1R1, SHB, AP2M1, ATP6V0D2, EGR4, PXN, ANOS1, FGF16, ITGA3, IGF2, HSBP1, THBS1, NRG2, FGF3, FLRT3, VAV2, NTRK3, ERBB2, PTPRO, CALM1, ABI1, CSN2, CTNND1,
POLR2F, ROCK1, PIK3R3, ADAM12, POLR2D, COL6A1, FGFR4, MEMO1, POLR2E, COL24A1, HNRNPH1, ATP6V1A, FGF2, PPP2CB, PIK3R2, ITCH, ITGB1, FGF22, EP300, LRIG1, MKNK1, COL5A2, NTRK2, FGF23, SOCS6,
MAPKAPK3, NTF3, PTK2B, CRKL, HSP90AA1, BRK1, PDGFRA, DUSP7, FLT1, SGK1, SPINT2, PPP2R1A, MAPK13, IRS4, MEF2D, RAB4A, PRKACA, RIT1, MYC, RALB, REST, DUSP4, ERBB4, CTNNA1, COL5A1,
TLR9, ATP6V1E1, LAMC2, RPS27A, ACTG1, NRP2, CDC42, CDH5, PGR, BCAR1, PDGFD, TCF12, ARC, YAP1, POLR2B, SACK1D, CLTA, STMN1, CD274, MAP2K5, FGFBP1, RPS6KA1, ESRP1, PAK2, SACK1A,
MAPKAPK2, RPS6KA3, PAG1, ITGB3, SHC1, HNRNPM, CAV1, PDGFRB, FGF20, DOCK1, RAC1, PLAT, GRB7, HGS, ATP6V1H, ATP6V1C1, GAB1, NELFB, STAT5B, AKT2, FLT3, NRG3, CYFIP1, PTPRK, RAP1B,
PTPRF, JUNB, ATP6V1B1, RHOA, ITPR2, LAMB3, ASCL1, THBS4, MST1, COL1A2, COL5A3, PIK3R4, WASF1, LAMA3, CLTC, PDGFC, SOCS1, FLT4, IL2RG, GABRG3, GIPC1, SH3GL1, COL4A1, IDE, COL11A2,
FN1, SPP1, USP8, CDK5R2, TAB2, STAM, ACTB, MMP9, COL6A5, PLG, LAMA2, ATP6V0E1, ATF2, DOCK7, NCF2, LTK, PTPRZ1, FGFRL1, POLR2H, EGFR, FYN, IRS1, PTPN18, FGF10, CMA1,
JUND, INSR, ATP6V0A4, BTC, SH2B3, AHCYL1, ESR1, CDC37, PTPN6, EPN1, NCF4, YWHAB, STUB1, LYN, ALK, HRAS, PIK3CB, DNMT1, ID4, TNS3, RAPGEF1, RAP1A, POLR2J, FES, LAMC1,
PRKACG, LCK, RRAD, TRIB1, MAP2K2, PDGFA, PDPK1, RBFOX2, DNM2, EGR1, SIN3A, APH1A, RPS6KA2, CSK, PSENEN, HNRNPF, NAB2, SOS1, GRIN2B, PGF, MLST8, NRP1, EPS15L1, GTF2F2, DUSP6,
ROCK2, MAPK11, COL9A1, VAV3, ATP6V0B, ITGAV, FRS2, RAB4B, PIK3R1, NAB1, COL4A4, FLRT1, PDGFB, POLR2A, DIAPH1, WASF3, ARF6, PRKCD, RNF41, ADAP1, CBL, PTPN3, KLB, POLR2C, LAMA1,
FGFBP2, PRKCZ, FOSL1, CHD4, PPP2R1B, HNRNPA1, HDAC1, PRKCE, THBS3, ID1, NRG4, PRKCB, RALGDS, ITPR1, FER, SHC2, MEF2C, ATP6V1G1, SH3GL2, INS, GABRQ, NGF, PIK3C3, PTPN2, HDAC2,
MAP2K1, FGF7, VGF, MTOR, FGF4, ATP6V1G3, S100B, TCIRG1, AXL, TRIB3, KIDINS220, LAMC3, COL4A3, SPRY2, PTPN1, FGF9, GRAP, ID2, ALKAL2, TPH1, NEDD4, MST1R, CUL5, FOS, ADCYAP1,
PRKACB, FGF1, TIA1, PTPN11, PPP2R5D, VRK3, DOCK3, FGFR1, HBEGF, CYBA, ID3, MAPK3, DNAL4, KIT, GRB10, GABRB3, MAPK14, GFAP, COL6A6, FGF19, ELK1, KL, COL9A2, ADORA2A, MET,
CYBB, LAMB2, ESRP2, IGF1, STAM2, MYCN, GALNT3, DUSP3, MAPKAP1, YES1, IRS2, VEGFD, ATP6V1G2, COL4A2, RALA, EPGN, PDE3B, ELMO2, STAT6, AP2A2, TF, TGFBR3, FGF5, JUP, ATP6V1F,
NCBP2, NCKAP1, FGF6, SH3GL3, GRB2, KDR

Gene set: Signaling by Receptor Tyrosine Kinases
Link: https://reactome.org/PathwayBrowser/#/R-HSA-9006934
